Organism: Homo sapiens
Source: Gene Ontology annotations
Aspect: molecular function
Evidence codes: EXP inferred from experiment; IBA biological aspect of ancestor; IDA direct assay; IEA electronic annotation; IMP mutant phenotype; ISS sequence or structural similarity; TAS traceable author statement

Genes annotated directly (15):
- AQP9 (aquaporin 9): enables, IDA PMID:30420639; IDA PMID:9514918; IBA; IEA
- AQP10 (aquaporin 10): enables, IDA PMID:12084581; IDA PMID:30420639; IBA; IEA
- AQP2 (aquaporin 2): enables, EXP PMID:11076974; IMP PMID:8140421; EXP PMID:9829975; IBA; 1 more
- AQP7B (aquaporin 7B): enables, IBA; IEA
- AQP1 (aquaporin 1 (Colton blood group)): enables, EXP PMID:11034202; IDA PMID:12801959; EXP PMID:1373524; EXP PMID:14701836; 7 more
- AQP6 (aquaporin 6): enables, IDA PMID:8812490; IEA
- AQP5 (aquaporin 5): enables, IDA PMID:12801959; IDA PMID:18768791; IDA PMID:8621489; IBA; 1 more
- AQP3 (aquaporin 3 (Gill blood group)): enables, EXP PMID:10510269; EXP PMID:16596446; TAS PMID:17943189; IDA PMID:30420639; 3 more
- AQP4 (aquaporin 4): enables, EXP PMID:17178220; EXP PMID:18511455; IDA PMID:19383790; IMP PMID:37143309; 3 more
- AQP12B (aquaporin 12B): enables, IBA; IEA
- AQP12A (aquaporin 12A): enables, IBA; IEA
- MIP (major intrinsic protein of lens fiber): enables, IDA PMID:24120416; IBA; IEA
- AQP7 (aquaporin 7): enables, IDA PMID:11952783; IDA PMID:30420639; IDA PMID:9405233; IBA; 1 more
- AQP8 (aquaporin 8): enables, IDA PMID:15948717; IMP PMID:18948439; TAS PMID:9806845; ISS; 2 more
- AQP11 (aquaporin 11): enables, IMP PMID:24845055; IDA PMID:24918044; ISS; IBA

GO term: water channel activity
Enables the energy-independent facilitated diffusion of water through a transmembrane aqueous pore or channel.
Identifier: GO:0015250
Parent terms: is a water transmembrane transporter activity; is a channel activity
